GO term: negative regulation of translation in response to endoplasmic reticulum stress
Species: Canis lupus familiaris
Database: Gene Ontology annotations
Description: Any process that stops, prevents, or reduces the frequency, rate or extent of translation as a result of endoplasmic reticulum stress.
Identifier: GO:1902010
Synonyms: down regulation of protein biosynthetic process involved in ER stress response; down regulation of protein biosynthetic process involved in response to endoplasmic reticulum stress; down regulation of protein biosynthetic process involved in response to ER stress; down-regulation of protein biosynthetic process involved in ER stress response; down-regulation of protein biosynthetic process involved in response to endoplasmic reticulum stress; down-regulation of protein biosynthetic process involved in response to ER stress
Parent terms: is a negative regulation of translation in response to stress; is a regulation of translation in response to endoplasmic reticulum stress
Aspect: biological process
Evidence codes: IEA electronic annotation

Genes annotated directly (1):
- SESN2 (sestrin 2): involved in, IEA
